Organism: Macaca mulatta
Source: Gene Ontology annotations
Aspect: biological process
Evidence codes: IEA electronic annotation; ISS sequence or structural similarity

Genes annotated directly (1):
- TGFBR1 (transforming growth factor beta receptor 1): involved in, ISS

Genes annotated directly: involved in, IEA (7):
CTNNB1, ELL3, GREM1, MAD2L2, QKI, SMAD7, TIAM1

Further genes annotated to more specific terms (69):
- CRB2 (crumbs cell polarity complex component 2)
- VASN (vasorin)
- SFRP2 (secreted frizzled related protein 2)
- TGFB3 (transforming growth factor beta 3)
- SPRY2 (sprouty RTK signaling antagonist 2)
- SPRY1 (sprouty RTK signaling antagonist 1)
- ZNF750 (zinc finger protein 750)
- BCL9L (BCL9 like)
- NOTCH1 (notch receptor 1)
- SMAD2 (SMAD family member 2)
- MDK (midkine)
- TGFB2 (transforming growth factor beta 2)
- SNAI1 (snail family transcriptional repressor 1)
- LDLRAD4 (low density lipoprotein receptor class A domain containing 4)
- OVOL2 (ovo like zinc finger 2)
- NKX2-1 (NK2 homeobox 1)
- SDCBP (syndecan binding protein)
- FBXO11 (F-box protein 11)
- SMAD3 (SMAD family member 3)
- SFRP1 (secreted frizzled related protein 1)
- WWTR1 (WW domain containing transcription regulator 1)
- DAB2IP (DAB2 interacting protein)
- KDM1A (lysine demethylase 1A)
- IL6 (interleukin 6)
- BMP2 (bone morphogenetic protein 2)
- FOXA2 (forkhead box A2)
- FOXA1 (forkhead box A1)
- AXIN2 (axin 2)
- FERMT2 (FERM domain containing kindlin 2)
- TGFB1I1 (transforming growth factor beta 1 induced transcript 1)
- GCNT2 (glucosaminyl (N-acetyl) transferase 2)
- TGFBR2 (transforming growth factor beta receptor 2)
- TCF7L2 (transcription factor 7 like 2)
- BMP4 (bone morphogenetic protein 4)
- BAMBI (BMP and activin membrane bound inhibitor)
- HPN (hepsin)
- LRG1 (leucine rich alpha-2-glycoprotein 1)
- NOG (noggin)
- SDHAF2 (succinate dehydrogenase complex assembly factor 2)
- DSG2 (desmoglein 2)
- MTOR (mechanistic target of rapamycin kinase)
- TBX20 (T-box transcription factor 20)
- EPHA4 (EPH receptor A4)
- GLIPR2 (GLI pathogenesis related 2)
- ADIPOR1 (adiponectin receptor 1)
- GSK3B (glycogen synthase kinase 3 beta)
- MARK1 (microtubule affinity regulating kinase 1)
- EFNA1 (ephrin A1)
- LOXL2 (lysyl oxidase like 2)
- USF3 (upstream transcription factor family member 3)
- ACVR1 (activin A receptor type 1)
- TGFB1 (transforming growth factor beta 1)
- RGCC (regulator of cell cycle)
- SPRED2 (sprouty related EVH1 domain containing 2)
- DAB2 (DAB adaptor protein 2)
- SPRED1 (sprouty related EVH1 domain containing 1)
- FOXC1 (forkhead box C1)
- VEGFA (vascular endothelial growth factor A)
- IL17RD (interleukin 17 receptor D)
- COL1A1 (collagen type I alpha 1 chain)
- SPSB3 (splA/ryanodine receptor domain and SOCS box containing 3)
- ENG (endoglin)
- EZH2 (enhancer of zeste 2 polycomb repressive complex 2 subunit)
- PDPN (podoplanin)
- IL1B (interleukin 1 beta)
- KAT8 (lysine acetyltransferase 8)
- BMP7 (bone morphogenetic protein 7)
- EMP2 (epithelial membrane protein 2)
- LEF1 (lymphoid enhancer binding factor 1)

GO term: regulation of epithelial to mesenchymal transition
Any process that modulates the rate, frequency, or extent of epithelial to mesenchymal transition. Epithelial to mesenchymal transition where an epithelial cell loses apical/basolateral polarity, severs intercellular adhesive junctions, degrades basement membrane components and becomes a migratory mesenchymal cell.
Identifier: GO:0010717
Parent terms: is a regulation of cell differentiation
Regulates: regulates epithelial to mesenchymal transition
Child terms with annotated genes: positive regulation of epithelial to mesenchymal transition (42); negative regulation of epithelial to mesenchymal transition (31); regulation of cardiac epithelial to mesenchymal transition (7)
